GO0031461 cullin ring ubiquitin ligase complex
Mus musculus, miEAA, miRWalk GO mature

microRNAs (5):
- mmu-miR-541-5p
- mmu-miR-149-5p
- mmu-miR-124-3p
- mmu-miR-425-5p
- mmu-miR-362-5p
